Organism: Homo sapiens
Source: GeneSigDB
Tissue: Pancreas
Study organism: Human
Platform: Agilent_Human1A
Source paper: PMID 15352029, TableII-UpRegulated1

Genes (5):
- CAT (catalase)
- EBPL (EBP like)
- PTGS2 (prostaglandin-endoperoxide synthase 2)
- SELENOP (selenoprotein P)
- TNF (tumor necrosis factor)

Signature: pancreas_Maehara04_5genes
Table II. Specificity of Microarray-Up-regulated genes
